# regulation of apoptotic process (GO:0042981)

Organism: Mus musculus
Source: miEAA, GO Annotations mature

microRNAs (1):
mmu-miR-155-5p
